# Scleroderma Systemic

Organism: Homo sapiens
Source: miEAA, MNDR precursor

microRNAs (12):
- hsa-mir-664a
- hsa-mir-124-2
- hsa-mir-1184-1
- hsa-mir-486-1
- hsa-mir-124-3
- hsa-mir-509-1
- hsa-mir-663a
- hsa-mir-451a
- hsa-mir-203a
- hsa-mir-151a
- hsa-mir-1972-1
- hsa-mir-371a
